Organism: Danio rerio
Source: Alliance of Genome Resources curated wild-type expression
Aspect: zebrafish anatomy

Genes expressed here (1):
- pcdh19 (protocadherin 19): (Adult, RNA in situ) PMID:25612302

Structure: ventral accessory optic nucleus
Diencephalic nucleus that is part of the central pretectum and is ventromedial to the magnocellular superficial pretectal nucleus and the caudal pretectal nucleus. The ventral accessory optic nucleus is very large in zebrafish as compared to other cyprinids. From Neuroanatomy of the Zebrafish Brain.
Identifier: ZFA:0000454
Parent terms: is a diencephalic nucleus; part of central pretectum
